CDCA3
Homo sapiens, miEAA, NPInter mature

microRNAs (60):
hsa-miR-1197 hsa-miR-3154 hsa-miR-219a-5p hsa-miR-33b-3p hsa-miR-6504-3p hsa-miR-320d hsa-miR-582-3p hsa-miR-499a-3p hsa-miR-330-3p hsa-miR-125a-3p hsa-miR-4289 hsa-miR-9-3p hsa-miR-665 hsa-miR-708-3p hsa-miR-214-5p hsa-miR-4294 hsa-miR-423-5p hsa-miR-3153 hsa-miR-365b-3p hsa-miR-149-3p hsa-miR-921 hsa-miR-326 hsa-miR-217-5p hsa-miR-320c hsa-miR-147b-3p
hsa-miR-151b hsa-miR-1226-3p hsa-miR-208b-3p hsa-miR-296-3p hsa-miR-3064-3p hsa-miR-338-3p hsa-miR-3126-3p hsa-miR-532-3p hsa-miR-570-3p hsa-miR-3179 hsa-miR-6884-5p hsa-miR-31-5p hsa-miR-1911-3p hsa-miR-204-3p hsa-miR-365a-3p hsa-miR-320a-3p hsa-miR-494-3p hsa-miR-765 hsa-miR-33a-3p hsa-miR-151a-3p hsa-miR-331-3p hsa-miR-486-3p hsa-miR-138-2-3p hsa-miR-613 hsa-miR-216a-3p
hsa-miR-4292 hsa-miR-208a-3p hsa-miR-485-3p hsa-miR-4319 hsa-miR-1291 hsa-miR-670-5p hsa-miR-491-3p hsa-miR-125b-5p hsa-miR-320b hsa-miR-211-3p
